Organism: Mus musculus
Source: Gene Ontology annotations
Aspect: molecular function
Evidence codes: IEA electronic annotation; ISO sequence orthology

Genes annotated directly (1):
- Fa2h (fatty acid 2-hydroxylase): enables, IEA; ISO

GO term: 4-hydroxysphinganine ceramide fatty acyl 2-hydroxylase activity
Catalysis of the reaction: an N-(1,2 saturated acyl)-(4R)-hydroxysphinganine + 2 Fe(II)-[cytochrome b5] + 2 H+ + O2 = an N-(2R-hydroxyacyl)-4R-hydroxysphinganine + 2 Fe(III)-[cytochrome b5] + H2O.
Identifier: GO:0120521
Parent terms: is a fatty acid 2-hydroxylase activity
